Phenotype: abolished histone H4-K20 trimethylation during vegetative growth
Species: Schizosaccharomyces pombe
Database: PomBase single-locus phenotype annotations
Description: A cellular process phenotype observed in the vegetative growth phase of the life cycle in which trimethylation of lysine at position 20 of histone H4 does not occur.
Identifier: FYPO:0004218
Synonyms: abolished histone H4 K20 trimethylation during vegetative growth; abolished histone H4K20me3 during vegetative growth; abolished histone lysine H4 K20 trimethylation during vegetative growth; histone H4-K20 trimethylation abolished during vegetative growth; histone H4-K20 trimethylation absent during vegetative growth
Parent terms: is a abolished histone methylation during vegetative growth; is a abnormal histone H4-K20 methylation during vegetative growth

Genes whose perturbation gives this phenotype (2):
- set9 (histone lysine H4-K20 methyltransferase Set9): set9-Y220A (amino_acid_mutation, Knockdown, Western blot assay) PMID:15550243; set9delta (deletion, western blot used in manual assertion) PMID:19250904; set9delta (deletion, Western blot assay) PMID:15550243
- pdp1 (PWWP domain protein Pdp1): pdp1-K104D,R105D (amino_acid_mutation, Not assayed or wild type, Western blot assay) PMID:22150589; pdp1delta (deletion, western blot used in manual assertion) PMID:19250904; pdp1delta (deletion, Western blot assay) PMID:22150589; 1 more
